Cell type: Brown adipose macrophage, Undefined
Species: Mus musculus
Database: CellMarker 2.0
Papers: Network analysis of transcriptomic diversity amongst resident tissue macrophages and dendritic cells in the mouse mononuclear phagocyte system. PLoS biology 2020 (PMID 33031383)
Tissue: Undefined
Condition: normal

Marker genes (1):
- Cx3cr1 (C-X3-C motif chemokine receptor 1): experiment (PMID 33031383)
